microRNA set: T cell receptor signaling pathway
Species: Homo sapiens
Database: miEAA, miRPathDB KEGG mature

microRNAs (54):
hsa-miR-101-3p, hsa-miR-1183, hsa-miR-125a-5p, hsa-miR-125b-5p, hsa-miR-126-3p, hsa-miR-133b, hsa-miR-139-5p, hsa-miR-143-3p, hsa-miR-145-5p, hsa-miR-146a-5p, hsa-miR-146b-5p, hsa-miR-155-5p, hsa-miR-15a-5p, hsa-miR-15b-5p, hsa-miR-184, hsa-miR-195-5p, hsa-miR-196b-3p, hsa-miR-196b-5p, hsa-miR-199a-5p, hsa-miR-19a-3p, hsa-miR-200b-3p, hsa-miR-200c-3p, hsa-miR-203a-3p, hsa-miR-204-5p, hsa-miR-2054,
hsa-miR-2117, hsa-miR-224-5p, hsa-miR-27a-3p, hsa-miR-29a-3p, hsa-miR-29b-3p, hsa-miR-3134, hsa-miR-346, hsa-miR-34a-5p, hsa-miR-409-3p, hsa-miR-422a, hsa-miR-424-5p, hsa-miR-429, hsa-miR-449a, hsa-miR-451a, hsa-miR-4632-3p, hsa-miR-497-5p, hsa-miR-503-3p, hsa-miR-5089-3p, hsa-miR-585-3p, hsa-miR-625-3p, hsa-miR-663a, hsa-miR-668-3p, hsa-miR-6763-3p, hsa-miR-6816-3p, hsa-miR-6853-5p,
hsa-miR-7-5p, hsa-miR-708-5p, hsa-miR-7109-3p, hsa-miR-9-3p
